RGS6
Homo sapiens, Harmonizome dataset Pathway Commons Protein-Protein Interactions

regulator of G-protein signaling 6. This gene encodes a member of the RGS (regulator of G protein signaling) family of proteins, which are defined by the presence of a RGS domain that confers the GTPase-activating activity of these proteins toward certain G alpha subunits. This protein also belongs to a subfamily of RGS proteins characterized by the presence of DEP and GGL domains, the latter a G beta 5-interacting domain. The RGS proteins negatively regulate G protein signaling, and may modulate neuronal, cardiovascular, lymphocytic activities, and cancer risk. Many alternatively spliced transcript variants encoding different isoforms with long or short N-terminal domains, complete or incomplete GGL domains, and distinct C-terminal domains, have been described for this gene, however, the full-length nature of some of these variants is not known.[provided by RefSeq, Mar 2011] (NCBI Entrez Gene Database, 9628)

Link: http://www.ncbi.nlm.nih.gov/gene/9628
Set type: interacting protein
Association: protein-protein associations from low-throughput or high-throughput protein-protein interaction data
Measurement: association by data aggregation

Genes (20):
- DMAP1 (DNA methyltransferase 1 associated protein 1)
- PSMD2 (proteasome 26S subunit ubiquitin receptor, non-ATPase 2)
- STMN2 (stathmin 2)
- GNB1 (G protein subunit beta 1)
- GNA11 (G protein subunit alpha 11)
- GNA15 (G protein subunit alpha 15)
- GNA14 (G protein subunit alpha 14)
- GNAI2 (G protein subunit alpha i2)
- GNB2 (G protein subunit beta 2)
- HSP90AA1 (heat shock protein 90 alpha family class A member 1)
- DNMT1 (DNA methyltransferase 1)
- AARSD1 (alanyl-tRNA synthetase domain containing 1)
- GNB3 (G protein subunit beta 3)
- GNB5 (G protein subunit beta 5)
- HSP90AB1 (heat shock protein 90 alpha family class B member 1)
- GNAI1 (G protein subunit alpha i1)
- GNAI3 (G protein subunit alpha i3)
- GNAO1 (G protein subunit alpha o1)
- GNB4 (G protein subunit beta 4)
- GNAQ (G protein subunit alpha q)
